# PMC1375233__F2

Organism: Homo sapiens
Source: Harmonizome dataset PFOCR Pathway Figure Associations 2024
Set type: pathway
Association: protein-pathway associations extracted from figures in published literature
Measurement: association by literature curation

Association between human TLRs and adaptors determine each TLR-specific signaling pathway (Pathway Figure Optical Character Recognition, )

Genes (12):
- TLR9 (toll like receptor 9)
- MAL (mal, T cell differentiation protein (MAL blood group))
- TLR4 (toll like receptor 4)
- ATF2 (activating transcription factor 2)
- TLR3 (toll like receptor 3)
- TLR5 (toll like receptor 5)
- IRF3 (interferon regulatory factor 3)
- TRAF6 (TNF receptor associated factor 6)
- TIRAP (TIR domain containing adaptor protein)
- TLR7 (toll like receptor 7)
- MYD88 (MYD88 innate immune signal transduction adaptor)
- TLR2 (toll like receptor 2)

Study: PMC1375233
Link: https://pfocr.wikipathways.org/figures/PMC1375233__F2.html
